Transcription factor: CC2D1A (coiled-coil and C2 domain containing 1A)
Species: Homo sapiens
Database: ChEA3 tissue library, all tissues
Content: genes co-expressed with the factor in samples of this tissue

Co-expressed genes (300):
TMEM259, SYMPK, EPN1, SH3GLB2, SCAF1, SNRNP70, CEP170B, ATN1, TAOK2, RHOT2, INTS1, MINK1, DNM2, TAF1C, SCRIB, ARFGAP1, ANAPC2, BTBD2, ACAP3, SF3A2, SBF1, REXO1, SIN3B, CIC, GIPC1,
MIB2, TNRC18, STRN4, GSK3A, ARHGEF16, ZMIZ2, TSC2, CLUH, PPP1R16A, PIK3R2, RAB11B, ATXN2L, PRR12, KIFC2, POLRMT, KAT2A, LRRC45, SH2B1, PPP1R12C, ZNF865, DVL1, GAK, REPIN1, CAPN15, FBXL19,
MAPK8IP3, CHERP, INF2, KMT2B, HDAC10, CNOT3, ZNF358, DCAF15, CPSF1, PFKL, SGSM2, DGKZ, PTPA, MOGS, MAP2K7, PILRB, PTPN23, INO80E, TLE5, ZC3H7B, BAG6, MAP3K10, NCOR2, UPF1, MAP2K2,
NPDC1, FASTK, PRKCSH, CENPB, EPS8L2, PRRC2A, TNK2, LENG8, AP3D1, ZSWIM8, INPPL1, PLXNB2, MBD3, SLC4A2, GNA11, NOXA1, MICALL2, MROH1, CAMSAP3, FBRSL1, PPP6R1, GNB2, LONP1, MGRN1, FHIP2B,
MAN2C1, LSR, NELFB, KLC2, RAI1, LMF2, ZNF598, LZTS2, OGFR, RNF187, U2AF2, MAZ, STK11, CLPTM1, ITPK1, ADAM15, PKD1P1, MTA1, SCAMP4, ATP13A2, SUPT5H, SDF4, ZFTRAF1, MED25, PKD1,
ELMO3, CLASRP, HIP1R, MGAT4B, ULK3, CAMTA2, USF2, AKT1, RALGDS, INTS11, FAM193B, CDK10, PTOV1, PPDPF, RAVER1, PNPLA6, PIGQ, ZNF768, BICDL2, AGAP3, MLLT1, TUBGCP6, CIZ1, SACK1H, ZNF205,
PIEZO1, ADGRL1, DGKQ, MYBBP1A, PKN1, TBC1D9B, BCAR1, CDC42EP1, AKT1S1, ULK1, NHSL3, UBA1, CTBP1, MIGA2, JAG2, TBC1D10B, TMEM129, WDR90, IRAK1, SLC2A4RG, NPEPL1, GIT1, LTBP3, CPTP, TMEM94,
PCNX3, ZDHHC8, ENTPD6, WIZ, SAMD4B, KHSRP, AKAP8L, TOM1L2, RUSF1, ERF, CAPNS1, FBRS, CLCN7, DDX54, TNPO2, FBXL6, HGS, NACC1, RHPN1, SNAPC4, NDOR1, SREBF1, SLC25A10, ACTN4, RP11-958N24.1,
SLC27A4, MAP3K6, NPIPA1, NUCB1, PKP3, ATP6V0C, ESRRA, ZNF444, CDC37, JUP, ANKRD11, ATP13A1, CTB-50L17.10, HSF1, CAPN1, D2HGDH, PHRF1, SMG5, NEURL4, MXD4, LRP5, PIP5K1C, DUS1L, LLGL2, PTGES2,
RANGAP1, HSF4, ZNF512B, HNRNPUL1, DAPK3, BRAT1, DGCR2, FOXP4, PPFIA3, LRP3, IRF2BP1, SRRM2, XAB2, TONSL, MYH14, SRCAP, BSG, SPPL2B, GGT7, RTEL1, TRPM4, DVL3, TRABD, NISCH, FBXW5,
HCFC1, CCDC106, IRF3, MTSS2, TBC1D17, TPRN, THOP1, ACADVL, PLXNB3, TYK2, RNF40, CSNK1G2, BRF1, TELO2, WASH2P, SETD1A, ABCA2, ATG2A, ANKRD52, AP1B1, ZNF316, NCLN, ATF6B, GDI1, ZBTB7A,
SLC38A10, CDC42BPG, UBALD1, LAMA5, KDM5C, MAP3K11, FAAP100, GAA, HID1, MRPL4, HMG20B, NOC2L, RTN4RL1, STUB1, GRINA, EML3, ISOC2, CHTF18, ATAD3A, ABHD17A, WDR6, SLC25A22, TCF25, TMEM250, KIAA2013
